Organism: Homo sapiens
Source: Gene Ontology annotations
Aspect: molecular function
Evidence codes: EXP inferred from experiment; IBA biological aspect of ancestor; IDA direct assay; IEA electronic annotation; IPI physical interaction; ISS sequence or structural similarity

Genes annotated directly (90):
- MAGEA1 (MAGE family member A1): enables, IDA PMID:15316101; IBA
- INSM1 (INSM transcriptional repressor 1): enables, IPI with HDAC3 PMID:16569215; IPI with HDAC1 PMID:16569215; IPI with HDAC3 PMID:18417529
- XBP1 (X-box binding protein 1): enables, ISS PMID:20408817
- PHF6 (PHD finger protein 6): enables, IPI with HDAC1 PMID:22720776; IBA
- HSP90AB1 (heat shock protein 90 alpha family class B member 1): enables, IPI with HDAC8 PMID:16809764; IEA
- KAT2B (lysine acetyltransferase 2B): enables, IPI with SIRT2 PMID:12887892; IEA
- HDAC4: enables, IPI with HDAC3 PMID:10869435; IPI with HDAC9 PMID:12590135
- FOXP3 (forkhead box P3): enables, IPI with HDAC7 PMID:17360565; IPI with HDAC9 PMID:17360565
- HDAC2: enables, IPI with MIER1 PMID:28046085; IPI with MIER2 (has input InterPro:IPR000949) PMID:28046085
- HDAC1: enables, IPI with HDAC9 PMID:12590135; IPI with MIER1 PMID:28046085; IPI with MIER2 (has input InterPro:IPR000949) PMID:28046085
- KCTD21 (potassium channel tetramerization domain containing 21): enables, IDA PMID:21472142; IBA
- THAP7 (THAP domain containing 7): enables, IDA PMID:15561719
- BLTP3A (bridge-like lipid transfer protein family member 3A): enables, IPI with HDAC1 PMID:15361834; IBA
- DHX36 (DEAH-box helicase 36): enables, ISS; IEA
- CCND1 (cyclin D1): enables, IPI with HDAC3 PMID:18417529
- ANKRA2 (ankyrin repeat family A member 2): enables, IDA PMID:22649097; IPI with HDAC4, HDAC5 PMID:22649097; IEA
- PKN1 (protein kinase N1): enables, IDA PMID:20188095
- PKN2 (protein kinase N2): enables, IDA PMID:20188095
- SMG5 (SMG5 nonsense mediated mRNA decay factor): enables, IPI with HDAC8 PMID:16809764
- MAGEA2 (MAGE family member A2): enables, IDA PMID:16847267; IBA
- LEF1 (lymphoid enhancer binding factor 1): enables, IPI with HDAC1 (occurs in nucleus) PMID:18936100
- HDAC9: enables, IDA PMID:10655483; IPI with HDAC3 PMID:12590135; IPI with HDAC4 PMID:12590135; IPI with HDAC1 PMID:12590135
- HSPA1A (heat shock protein family A (Hsp70) member 1A): enables, IPI with HDAC8 PMID:16809764; IEA
- AKAP8L (A-kinase anchoring protein 8 like): enables, IDA PMID:16980585
- GMNN (geminin DNA replication inhibitor): enables, IPI with HDAC3 PMID:16924111
- SFPQ (splicing factor proline and glutamine rich): enables, IPI with HDAC1 PMID:16731528
- SIRT2 (sirtuin 2): enables, IPI with HDAC6 PMID:12620231
- HIC1 (HIC ZBTB transcriptional repressor 1): enables, IDA PMID:12052894
- RAD9A (RAD9 checkpoint clamp component A): enables, IPI with HDAC1 PMID:10846170
- CHD4 (chromodomain helicase DNA binding protein 4): enables, IPI with HDAC1 PMID:27616479
- YWHAE (tyrosine 3-monooxygenase/tryptophan 5-monooxygenase activation protein epsilon): enables, IPI with HDAC4 PMID:10869435; IPI with HDAC5 PMID:10869435
- TFAP4 (transcription factor AP-4): enables, IPI with HDAC1 PMID:16540471; IPI with HDAC3 PMID:16924111; IEA
- SPI1 (Spi-1 proto-oncogene): enables, ISS (occurs in neutrophil); IEA
- TWIST1 (twist family bHLH transcription factor 1): enables, ISS (occurs in brown adipose tissue); IEA
- NACC2 (NACC family member 2): enables, IPI with HDAC1 PMID:22926524; IPI with HDAC2 PMID:22926524
- YWHAB (tyrosine 3-monooxygenase/tryptophan 5-monooxygenase activation protein beta): enables, IPI with HDAC4 PMID:10869435; IPI with HDAC5 PMID:10869435
- LCOR (ligand dependent nuclear receptor corepressor): enables, IPI with HDAC3 PMID:12535528; IPI with HDAC6 PMID:12535528
- MEF2A (myocyte enhancer factor 2A): enables, IPI with UniProtKB:Q6NZM9 PMID:10748098; IPI with HDAC9 PMID:10748098; IPI with UniProtKB:Q9Z2V6 PMID:10748098; IPI with HDAC1 PMID:20590529; 2 more
- TRAF6 (TNF receptor associated factor 6): enables, IPI with HDAC1 PMID:18093978
- HEY2 (hes related family bHLH transcription factor with YRPW motif 2): enables, IPI with SIRT1 PMID:12535671
- NCOR2 (nuclear receptor corepressor 2): enables, IPI with HDAC4 PMID:11804585; IPI with HDAC3 PMID:16924111; IEA
- H1-5: enables, IPI with SIRT1 PMID:22956909
- TP53 (tumor protein p53): enables, IPI with HDAC1 PMID:23629966
- PRKN (parkin RBR E3 ubiquitin protein ligase): enables, IPI with HDAC6 PMID:21753002
- SP1 (Sp1 transcription factor): enables, IPI with HDAC2 PMID:17827154; IPI with HDAC4 PMID:18850004; IPI with HDAC1 PMID:18850004
- HDAC3: enables, IPI with HDAC4 PMID:10869435; IPI with HDAC5 PMID:10869435; IPI with HDAC9 PMID:12590135; IPI with HDAC5 PMID:23867755
- SUDS3 (SIN3A corepressor complex component SDS3): enables, IBA; IEA; ISS PMID:11909966
- MTA2 (metastasis associated 1 family member 2): enables, IBA; IEA
- HIF1A (hypoxia inducible factor 1 subunit alpha): enables, IPI with HDAC4 (part of positive regulation of transcription by RNA polymerase II) PMID:19071119; IPI with HDAC5 (part of positive regulation of transcription by RNA polymerase II) PMID:19071119; IEA
- MEF2D (myocyte enhancer factor 2D): enables, IPI with HDAC1 PMID:20590529
- NCOR1 (nuclear receptor corepressor 1): enables, IPI with HDAC4 PMID:11804585; IEA
- CAMTA2 (calmodulin binding transcription activator 2): enables, IDA PMID:16678093
- SATB2 (SATB homeobox 2): enables, ISS
- MEF2B (myocyte enhancer factor 2B): enables, IPI with HDAC9 PMID:15567413; IBA
- BEX4 (brain expressed X-linked 4): enables, IPI with SIRT2 PMID:27512957
- H1-4: enables, IPI with SIRT1 PMID:15469825
- KPNA2 (karyopherin subunit alpha 2): enables, IPI with HDAC4 PMID:10869435
- MIER2 (MIER family member 2): enables, IPI with HDAC1 PMID:28046085; IPI with HDAC2 PMID:28046085; IBA
- BCL3 (BCL3 transcription coactivator): enables, IPI with HDAC1 PMID:16306601
- CIITA (class II major histocompatibility complex transactivator): enables, IPI with HDAC2 PMID:19041327
- ANKRD1 (ankyrin repeat domain 1): enables, IPI with UniProtKB:O09106 PMID:20599664
- AKAP8 (A-kinase anchoring protein 8): enables, IDA PMID:16980585
- USF1 (upstream transcription factor 1): enables, IPI with HDAC9 PMID:19303849
- HDAC5: enables, IPI with HDAC3 PMID:23867755
- HOXA10 (homeobox A10): enables, IPI with SIRT2 PMID:15213244
- SP2 (Sp2 transcription factor): enables, IPI with HDAC2 PMID:17827154
- GCM1 (GCM transcription factor 1): enables, IPI with HDAC5 PMID:23867755
- GLI3 (GLI family zinc finger 3): enables, IDA PMID:12435627
- HSPA1B (heat shock protein family A (Hsp70) member 1B): enables, IPI with HDAC8 PMID:16809764; IEA
- HDAC6: enables, IPI with SIRT2 PMID:12620231
- HDAC10: enables, IDA PMID:11861901
- NIPBL (NIPBL cohesin loading factor): enables, IPI with HDAC3 PMID:18854353; IPI with HDAC1 PMID:18854353
- CIRSR (corepressor of RBPJ and splicing regulator): enables, IDA PMID:9874765
- TAL1 (TAL bHLH transcription factor 1, erythroid differentiation factor): enables, IPI with HDAC1 PMID:19497860; IPI with HDAC2 PMID:19497860
- HES1 (hes family bHLH transcription factor 1): enables, IPI with SIRT1 PMID:12535671
- RELA (RELA proto-oncogene, NF-kB subunit): enables, IPI with HDAC3 PMID:17785205; IPI with HDAC1 PMID:17785205; IPI with HDAC2 PMID:17785205
- DACT1 (dishevelled binding antagonist of beta catenin 1): enables, IPI with HDAC1 (occurs in nucleus) PMID:18936100
- IKZF3 (IKAROS family zinc finger 3): enables, IPI with HDAC1 PMID:17646674
- NUDT21 (nudix hydrolase 21): enables, IPI with HDAC3 PMID:17172643; IPI with HDAC1 PMID:17172643; IPI with SIRT2 PMID:17172643; IPI with HDAC10 PMID:17172643; 1 more
- HSP90AA1 (heat shock protein 90 alpha family class A member 1): enables, IPI with HDAC8 PMID:16809764; IEA
- MIER1 (MIER1 transcriptional regulator): enables, IPI with HDAC1 PMID:28046085; IPI with HDAC2 PMID:28046085; IBA
- ZMYND15 (zinc finger MYND-type containing 15): enables, IEA; IBA
- PHB1 (prohibitin 1): enables, IPI with HDAC1 PMID:16964284
- RBBP4 (RB binding protein 4, chromatin remodeling factor): enables, IPI with HDAC2 PMID:17827154
- NKX3-1 (NK3 homeobox 1): enables, IPI with HDAC1 PMID:18974119
- MAPK8 (mitogen-activated protein kinase 8): enables, IPI with SIRT1 PMID:20027304
- NACC1 (nucleus accumbens associated 1): enables, ISS
- BHLHE41 (basic helix-loop-helix family member e41): enables, ISS; IEA
- KAT2A (lysine acetyltransferase 2A): enables, IPI with SIRT2 PMID:12887892; IEA
- BCOR (BCL6 corepressor): enables, IPI with HDAC3 PMID:10898795; IPI with HDAC1 PMID:10898795; IPI with HDAC5 PMID:10898795

Genes annotated directly: enables, IEA (26):
CBX5, CDC20, CEBPB, CHD5, CRY1, DDX20, HNRNPD, HSP90AB3P, JDP2, KLF4, MYOCD, NR2C1, NR2E1, NRIP1, PARP1, RARA, RFXANK, SIK1, SIX3, SKOR2, SRF, TBX2, TCF21, WDTC1, ZBTB7B,
ZNHIT1

Genes annotated directly: enables, IBA (15):
MAGEA11, MAGEA10, MAGEA9, BRMS1, MTA1, SMYD4, MAGEA8, MAGEA4, MAGEA12, BRMS1L, MIER3, MAGEA6, MAGEA3, MTA3, MEF2C

Complexes and other annotated entities (1):
- NoRC chromatin remodelling complex: enables, EXP PMID:12368916

GO term: histone deacetylase binding
Binding to histone deacetylase.
Identifier: GO:0042826
Parent terms: is a enzyme binding
